Organism: Mus musculus
Source: Alliance of Genome Resources disease annotations
Further genes annotated only to more specific terms: 876
Evidence codes: IEA electronic annotation; TAS traceable author statement

Associated genes (63):
- Ahnak (AHNAK nucleoprotein): implicated via orthology, IEA based on Ahnak (Rno)
- B2m (beta-2 microglobulin): marker via orthology, IEA based on B2M (Hsa)
- Bcl2 (B cell leukemia/lymphoma 2): implicated via orthology, IEA based on BCL2 (Hsa)
- C9orf72 (C9orf72, member of C9orf72-SMCR8 complex): implicated, TAS (C9orf72<tm1Eggn>) PMID:27412785; TAS (C9orf72<tm1.1Eggn>) PMID:27412785; TAS (C9orf72<em1Eggn>) PMID:27412785
- Casp8 (caspase 8): marker via orthology, IEA based on CASP8 (Hsa)
- Ccl2 (C-C motif chemokine ligand 2): marker via orthology, IEA based on Ccl2 (Rno)
- Ccl4 (C-C motif chemokine ligand 4): marker via orthology, IEA based on CCL4 (Hsa)
- Cd163 (CD163 antigen): marker via orthology, IEA based on CD163 (Hsa)
- Cd200 (CD200 molecule): implicated, TAS (Cd200<tm1Jods>) PMID:11099416
- Cenpa (centromere protein A): implicated via orthology, IEA based on CENPA (Hsa)
- Csf3 (colony stimulating factor 3 (granulocyte)): marker via orthology, IEA based on CSF3 (Hsa)
- Ctla4 (cytotoxic T-lymphocyte-associated protein 4): implicated via orthology, IEA based on CTLA4 (Hsa)
- Cx3cl1 (C-X3-C motif chemokine ligand 1): marker via orthology, IEA based on CX3CL1 (Hsa); IEA based on Cx3cl1 (Rno)
- Cx3cr1 (C-X3-C motif chemokine receptor 1): marker via orthology, IEA based on CX3CR1 (Hsa), Cx3cr1 (Rno)
- Dll4 (delta like canonical Notch ligand 4): marker via orthology, IEA based on Dll4 (Rno)
- F3 (coagulation factor III, tissue factor): marker via orthology, IEA based on F3 (Hsa)
- Fas (Fas cell surface death receptor): marker via orthology, IEA based on FAS (Hsa)
- Gpr132 (G protein-coupled receptor 132): implicated, TAS (Gpr132<tm1Witt>) PMID:11371358
- H2-Aa (histocompatibility 2, class II antigen A, alpha): implicated via orthology, IEA based on HLA-DQA1 (Hsa)
- H2-Ab1 (histocompatibility 2, class II antigen A, beta 1): implicated via orthology, IEA based on HLA-DQB1 (Hsa)
- H2-D1 (histocompatibility 2, D region locus 1): implicated via orthology, IEA based on HLA-B (Hsa)
- H2-Eb1 (histocompatibility 2, class II antigen E beta): implicated via orthology, IEA based on HLA-DRB1 (Hsa)
- H2-Eb2 (histocompatibility 2, class II antigen E beta2): implicated via orthology, IEA based on HLA-DRB1 (Hsa)
- H2-K1 (histocompatibility 2, K1, K region): implicated via orthology, IEA based on HLA-B (Hsa)
- H2-L (histocompatibility 2, D region locus L): implicated via orthology, IEA based on HLA-B (Hsa)
- H2-M10.1 (histocompatibility 2, M region locus 10.1): implicated via orthology, IEA based on HLA-B (Hsa)
- H2-M10.2 (histocompatibility 2, M region locus 10.2): implicated via orthology, IEA based on HLA-B (Hsa)
- H2-M10.4 (histocompatibility 2, M region locus 10.4): implicated via orthology, IEA based on HLA-B (Hsa)
- H2-M2 (histocompatibility 2, M region locus 2): implicated via orthology, IEA based on HLA-B (Hsa)
- H2-M3 (histocompatibility 2, M region locus 3): implicated via orthology, IEA based on HLA-B (Hsa)
- H2-Q1 (histocompatibility 2, Q region locus 1): implicated via orthology, IEA based on HLA-B (Hsa)
- H2-Q10 (histocompatibility 2, Q region locus 10): implicated via orthology, IEA based on HLA-B (Hsa)
- H2-Q2 (histocompatibility 2, Q region locus 2): implicated via orthology, IEA based on HLA-B (Hsa)
- H2-Q4 (histocompatibility 2, Q region locus 4): implicated via orthology, IEA based on HLA-B (Hsa)
- H2-Q6 (histocompatibility 2, Q region locus 6): implicated via orthology, IEA based on HLA-B (Hsa)
- H2-Q7 (histocompatibility 2, Q region locus 7): implicated via orthology, IEA based on HLA-B (Hsa)
- H2-Q8 (histocompatibility 2, Q region locus 8): implicated via orthology, IEA based on HLA-B (Hsa)
- H2-T23 (histocompatibility 2, T region locus 23): implicated via orthology, IEA based on HLA-B (Hsa)
- Idh1 (isocitrate dehydrogenase 1 (NADP+), soluble): implicated via orthology, IEA based on IDH1 (Hsa)
- Il10 (interleukin 10): marker via orthology, IEA based on Il10 (Rno)
- Il17a (interleukin 17A): marker via orthology, IEA based on Il17a (Rno)
- Il1rn (interleukin 1 receptor antagonist): implicated via orthology, IEA based on IL1RN (Hsa)
- Itch (itchy, E3 ubiquitin protein ligase): implicated via orthology, IEA based on ITCH (Hsa)
- Itgam (integrin alpha M): marker via orthology, IEA based on ITGAM (Hsa)
- Kir3dl1 (killer cell immunoglobulin-like receptor, three domains, long cytoplasmic tail, 1): implicated via orthology, IEA based on KIR3DS1 (Hsa)
- Kir3dl2 (killer cell immunoglobulin-like receptor, three domains, long cytoplasmic tail, 2): implicated via orthology, IEA based on KIR3DS1 (Hsa)
- Ltf (lactotransferrin): marker via orthology, IEA based on LTF (Hsa)
- Mmp1a (matrix metallopeptidase 1a (interstitial collagenase)): marker via orthology, IEA based on Mmp1 (Rno)
- Mmp2 (matrix metallopeptidase 2): marker via orthology, IEA based on MMP2 (Hsa)
- Mmp9 (matrix metallopeptidase 9): marker via orthology, IEA based on MMP9 (Hsa)
- Mpo (myeloperoxidase): marker via orthology, IEA based on MPO (Hsa)
- Nod2 (nucleotide-binding oligomerization domain containing 2): implicated via orthology, IEA based on NOD2 (Hsa)
- Notch1 (notch 1): marker via orthology, IEA based on Notch1 (Rno)
- Parp1 (poly (ADP-ribose) polymerase family, member 1): implicated via orthology, IEA based on PARP1 (Hsa)
- Plcg1 (phospholipase C, gamma 1): implicated via orthology, IEA based on PLCG1 (Hsa)
- Ptpn22 (protein tyrosine phosphatase, non-receptor type 22 (lymphoid)): implicated via orthology, IEA based on PTPN22 (Hsa)
- Rag1 (recombination activating 1): implicated via orthology, IEA based on RAG1 (Hsa)
- Rpe65 (retinal pigment epithelium 65): implicated via orthology, IEA based on RPE65 (Hsa)
- Sell (selectin, lymphocyte): marker via orthology, IEA based on Sell (Rno)
- Siae (sialic acid acetylesterase): implicated via orthology, IEA based on SIAE (Hsa)
- Tnf (tumor necrosis factor): marker via orthology, IEA based on TNF (Hsa)
- Tnfrsf1a (tumor necrosis factor receptor superfamily, member 1a): marker via orthology, IEA based on TNFRSF1A (Hsa)
- Tnfrsf1b (tumor necrosis factor receptor superfamily, member 1b): marker via orthology, IEA based on TNFRSF1B (Hsa)

Disease: autoimmune disease
An immune system disease that is an overactive immune response of the body against substances and tissues normally present in the body resulting from an abnormal functioning of the immune system that results in the production of antibodies or T cell directed against the host tissues.
Identifier: DOID:417
Synonyms: autoimmune diseases; autoimmune hypersensitivity disease; hypersensitivity reaction type II disease
Parent terms: is a immune system disease
Child terms with annotated genes: autoimmune disease of endocrine system (255); autoimmune disease of exocrine system (61); autoimmune disease of gastrointestinal tract (172); autoimmune disease of musculoskeletal system (573); autoimmune disease of urogenital tract (43); autoimmune disease of blood (34); autoimmune disease of cardiovascular system (125); immunodeficiency 85 (1); immunodeficiency 87 (1); immunodeficiency 89 (1); infantile onset multisystem autoimmune disease (5); X-linked immunodeficiency with magnesium defect, Epstein-Barr virus infection, and neoplasia (1); IgG4-related disease (1); VEXAS syndrome (1); autoimmune interstitial lung, joint, and kidney disease (2); PFAPA syndrome (1); CINCA syndrome (1); immune dysregulation-polyendocrinopathy-enteropathy-X-linked syndrome (2); membranous glomerulonephritis (26); Addison's disease (6); IgA glomerulonephritis (56); autoimmune disease of the nervous system (226); autoimmune lymphoproliferative syndrome (6); Anti-Neutrophil Cytoplasmic Antibody-Associated Vasculitis (14)
